# L-aspartate catabolic process

Organism: Candida albicans SC5314
Source: Gene Ontology annotations
Aspect: biological process
Evidence codes: IBA biological aspect of ancestor

The chemical reactions and pathways resulting in the breakdown of L-aspartate.

Genes annotated directly (1):
- AAT1 (aspartate transaminase): involved in, IBA

Identifier: GO:0006533
Synonyms: aspartate breakdown; aspartate catabolism; aspartate degradation
Parent terms: is a aspartate metabolic process; is a amino acid catabolic process; is a dicarboxylic acid catabolic process; is a proteinogenic amino acid catabolic process
